Curated Gene Ontology annotations of one organism (part 1 of 2)
Evidence codes: EXP inferred from experiment; HDA high-throughput direct assay; IC inferred by curator; IDA direct assay; IEP expression pattern; IGI genetic interaction; IMP mutant phenotype; IPI physical interaction; ISA sequence alignment; ISM sequence model; ISO sequence orthology; ISS sequence or structural similarity; NAS non-traceable author statement; RCA reviewed computational analysis; TAS traceable author statement

ATP-binding cassette (ABC) transporter complex (cellular component, GO:0043190)
- MRPE (Multidrug resistance protein E): part of, ISM

GPI-anchor transamidase complex (cellular component, GO:0042765)
- TbGAA1 (GPI transamidase component GAA1): part of, IDA PMID:12958211
- TTA1 (GPI transamidase component TTA1): part of, IDA PMID:12958211

Golgi membrane (cellular component, GO:0000139)
- Q9NFU6 (Coatomer subunit beta): located in, ISS

axoneme (cellular component, GO:0005930)
- KMP-11/1 (Kinetoplastid membrane protein 11): located in, IDA
- P69097 (Calmodulin): located in, IDA

catalytic complex (cellular component, GO:1902494)
- A5HNV6 (Inactive S-adenosylmethionine decarboxylase prozyme): part of, IDA PMID:17485680; part of, IMP PMID:18949025
- P50244 (S-adenosylmethionine decarboxylase proenzyme): part of, IDA PMID:17485680; part of, IMP PMID:18949025

cell tip (cellular component, GO:0051286)
- KMP-11/1: located in, IDA
- THT1E (Glucose transporter 1E): located in, IDA

centrosome (cellular component, GO:0005813)
- HSP83 (Heat shock protein 83): located in, ISA; located in, NAS PMID:2515434

ciliary basal body (cellular component, GO:0036064)
- dnaaf11 (Dynein axonemal assembly factor 11): located in, IDA PMID:15831481
- KMP-11/1: located in, IDA; located in, IDA PMID:18820079; located in, IDA PMID:25972344

ciliary membrane (cellular component, GO:0060170)
- MCA4 (Inactive metacaspase-4): located in, IDA PMID:21949125
- AQP1 (Aquaglyceroporin-1): located in, IDA PMID:21471730

ciliary plasm (cellular component, GO:0097014)
- Q26734 (Profilin): located in, IDA
- PGAM (phosphoglycerate mutase (2,3-diphosphoglycerate-independent)): located in, IDA
- HGPRT (Hypoxanthine-guanine phosphoribosyltransferase): located in, IDA
- cypA (Peptidyl-prolyl cis-trans isomerase): located in, IDA
- GND (6-phosphogluconate dehydrogenase, decarboxylating): located in, IDA
- P12433 (Actin B): located in, IDA
- P12432 (Actin A): located in, IDA
- P17959 (Small ribosomal subunit protein uS4): located in, IDA
- Q9NDH8 (phosphopyruvate hydratase): located in, IDA

ciliary pocket (cellular component, GO:0020016)
- ESAG6 (Transferrin receptor subunit ESAG6): located in, IDA PMID:7957316
- ESAG7 (Transferrin receptor subunit ESAG7): located in, IDA PMID:7957316

cilium (cellular component, GO:0005929)
- HSP60 (Chaperonin HSP60, mitochondrial): located in, IDA
- Q26677 (Flagellar calcium-binding protein TB-1.7G): located in, IDA PMID:1417772
- KMP-11/1: located in, IDA PMID:18545648; located in, IDA PMID:25972344
- cypA: located in, IDA PMID:12062813
- P69097: located in, IDA PMID:10960180
- FCABP (Flagellar calcium-binding protein TB-17): located in, IDA PMID:1417772

cortical cytoskeleton (cellular component, GO:0030863)
- Q26768 (I/6 autoantigen): located in, IDA

cytoplasm (cellular component, GO:0005737)
- P23733 (Serine/threonine-protein phosphatase PP1(4.8)): located in, IDA
- dnaaf11: located in, IDA PMID:15831481
- TUT3 (Terminal uridylyltransferase 3): located in, IDA PMID:15304317
- HSP83: located in, IDA
- P69103 (Small ribosomal subunit protein RACK1): located in, IDA
- HSP60: located in, IDA
- P10097 (Glyceraldehyde-3-phosphate dehydrogenase, cytosolic): located in, IDA
- Q26677: located in, IDA
- Q26768: located in, IDA
- MCA4: located in, IDA
- Q26734: located in, IDA
- REL1 (RNA-editing ligase 1, mitochondrial): located in, IDA
- P04789 (Triosephosphate isomerase, glycosomal): located in, IDA
- PGAM: located in, IDA
- RPL30 (Large ribosomal subunit protein eL30): located in, IDA
- ZFK (Zinc finger protein kinase): located in, IDA PMID:11454198
- RPL27A (Large ribosomal subunit protein uL15): located in, IDA
- PDEA (Phosphodiesterase): located in, IDA
- PSB4 (Proteasome subunit beta type-2): located in, IDA
- opb (Prolyl endopeptidase): located in, IDA
- HGPRT: located in, IDA; located in, ISA
- cypA: located in, IDA
- Q04933 (Dihydrolipoyl dehydrogenase): located in, IDA; located in, ISM
- GND: located in, IDA; located in, IC PMID:9920387
- TTA1: located in, IDA
- XPO1 (Importin N-terminal domain-containing protein): located in, IDA; located in, IDA PMID:12684371
- P12433: located in, IDA
- CRK3 (Cell division control protein 2 homolog 3): located in, IDA
- PSB3 (Proteasome subunit beta type-3): located in, IDA
- RPS12 (Small ribosomal subunit protein eS12): located in, IDA
- TEF1 (Elongation factor 1-alpha): located in, IDA
- P12432: located in, IDA
- P17959: located in, IDA
- FCABP: located in, IDA
- PSA4 (Proteasome subunit alpha type-7): located in, IDA
- Q9NDH8: located in, IDA
- Q9U793 (Proteasome subunit alpha type-2): located in, IDA

cytoskeleton (cellular component, GO:0005856)
- dnaaf11: located in, IDA PMID:15831481
- KMP-11/1: located in, IDA PMID:18820079

cytosol (cellular component, GO:0005829)
- HEL64 (Putative DEAD-box RNA helicase HEL64): located in, IDA PMID:10099016
- dnaaf11: part of, ISS
- P10097: located in, TAS PMID:3830153
- PGAM: located in, TAS PMID:11864997
- HGPRT: located in, IDA PMID:29481567
- cypA: located in, IDA PMID:12062813
- Q9XZG5 (Proteasome subunit alpha type-5): located in, ISA
- O15727 (Inosine/uridine-preferring nucleoside hydrolase domain-containing protein): located in, TAS PMID:9442052
- PSA4: located in, ISA
- Q9NDH8: located in, IDA PMID:12869196

endoplasmic reticulum (cellular component, GO:0005783)
- Q7Z270 (NADPH--hemoprotein reductase): located in, IDA
- TTA1: located in, IDA

extracellular region (cellular component, GO:0005576)
- MCA4: located in, EXP PMID:21949125

extracellular vesicle (cellular component, GO:1903561)
- MCA4: located in, IDA PMID:21949125

flagellum attachment zone (cellular component, GO:0120119)
- KMP-11/1: located in, IDA

glycosome (cellular component, GO:0020015)
- P11145 (Heat shock 70 kDa protein 4): located in, IDA PMID:24792668
- P04789: located in, IDA PMID:24792668; located in, TAS PMID:3015595
- ALD (Fructose-bisphosphate aldolase, glycosomal): located in, IDA PMID:24792668
- pfk (ATP-dependent 6-phosphofructokinase): located in, IDA; located in, IDA PMID:24792668; located in, TAS PMID:9461292
- HGPRT: located in, IDA; located in, IDA PMID:18242729; located in, IDA PMID:24792668
- PEX14 (Peroxisomal membrane protein PEX14): located in, IDA; located in, IDA PMID:18242729
- GND: located in, IDA PMID:18242729
- GNA1 (Glucosamine 6-phosphate N-acetyltransferase): located in, IDA PMID:21531872
- GK (Glycerol kinase, glycosomal): located in, IDA; located in, IDA PMID:24792668; located in, ISM PMID:10759857
- O15727: located in, IDA PMID:18242729
- GIM5A (GIM5A protein): located in, IDA

glycosome membrane (cellular component, GO:0046860)
- PEX14: located in, IDA PMID:12709066
- GIM5A: located in, TAS PMID:11260462

kinetoplast (cellular component, GO:0020023)
- REL2 (RNA-editing ligase 2, mitochondrial): located in, IDA
- REL1: located in, IDA
- TOP2 (DNA topoisomerase 2): located in, IDA

mRNA editing complex (cellular component, GO:0045293)
- REL2: part of, IDA PMID:11134327

membrane (cellular component, GO:0016020)
- AQP2 (Aquaglyceroporin-2): located in, IDA PMID:15294911
- GPIdeAc (Saposin B-type domain-containing protein): located in, TAS PMID:11532956

microtubule cytoskeleton (cellular component, GO:0015630)
- Q26768: located in, IDA PMID:9127738
- KMP-11/1: located in, ISS

mitochondrial degradosome (cellular component, GO:0045025)
- DSS1 (Mitochondrial exoribonuclease DSS-1): part of, IDA PMID:19540236

mitochondrial inner membrane (cellular component, GO:0005743)
- AOX (Alternative oxidase, mitochondrial): located in, IDA PMID:18021773; located in, RCA PMID:19834910
- ATPF1G (ATP synthase subunit gamma, mitochondrial): located in, EXP PMID:29247468; located in, EXP PMID:19436713; located in, EXP PMID:29440423
- COXI (Cytochrome c oxidase subunit 1): located in, ISS
- Tb427.06.4990 (ATP synthase subunit delta, mitochondrial): located in, EXP PMID:29440423; located in, EXP PMID:29247468; located in, EXP PMID:19436713
- O43937 (V-ATPase proteolipid subunit C-like domain-containing protein): located in, NAS PMID:15223320
- Tb427.10.5050 (ATP synthase subunit epsilon, mitochondrial): located in, EXP PMID:29440423; located in, EXP PMID:19436713; located in, EXP PMID:29247468
- Q7Z270: located in, HDA PMID:19834910
- Q04933: located in, RCA PMID:19834910
- Tb427.05.1710 (ATP synthase subunit p18, mitochondrial): located in, EXP PMID:29440423; located in, EXP PMID:19436713; located in, EXP PMID:29247468
- Tb427.07.7420 (ATP synthase subunit alpha, mitochondrial): located in, EXP PMID:19436713; located in, EXP PMID:29440423; located in, EXP PMID:11295183
- COXII (Cytochrome c oxidase subunit 2): located in, ISS
- MT-CYB (Cytochrome b): located in, ISS
- Tb427.03.1380 (ATP synthase subunit beta, mitochondrial): located in, EXP PMID:19436713; located in, EXP PMID:11295183; located in, EXP PMID:29440423

mitochondrial mRNA editing complex (cellular component, GO:0031019)
- REL2: part of, IDA PMID:20018860; part of, RCA PMID:26991453
- REL1: part of, IDA PMID:11134327; part of, RCA PMID:26991453
- KRET2 (Terminal uridylyltransferase 2): part of, IDA PMID:12820966; part of, IDA PMID:20362585

mitochondrial matrix (cellular component, GO:0005759)
- MEAT1 (Terminal uridylyltransferase 7): located in, EXP PMID:19465686

mitochondrial outer membrane (cellular component, GO:0005741)
- CRK1 (Cell division control protein 2 homolog 1): located in, IDA PMID:23221899

mitochondrion (cellular component, GO:0005739)
- AOX: located in, IDA; located in, IDA PMID:9763289; located in, RCA PMID:20660476
- HSP60: located in, IDA; located in, RCA PMID:20660476; located in, ISM PMID:15223320
- MPSS3 (Mitochondrial 3' processome subunit 3): located in, IDA PMID:26833087
- REL2: located in, IDA; located in, IDA PMID:11233974; located in, RCA PMID:20660476
- MEAT1: located in, IDA PMID:19465686
- CRK1: located in, IDA
- REL1: located in, RCA PMID:20660476; located in, EXP PMID:11134327; located in, EXP PMID:19465686
- TOP2: located in, RCA PMID:20660476
- O43937: located in, ISM PMID:15223320; located in, IPI with GeneDB:Tb927.11.1350 PMID:32184243
- KRET2: located in, IDA PMID:12820966; located in, IDA PMID:19465686; located in, EXP PMID:12649499
- Q7Z270: located in, IDA PMID:19834910
- Q04933: located in, IDA PMID:18242729; located in, ISO PMID:16823982; located in, RCA PMID:20660476
- MPSS1 (Mitochondrial 3' processome subunit 1): located in, IDA PMID:26833087
- CRK3: located in, RCA PMID:20660476
- DSS1: located in, RCA PMID:20660476; located in, ISM PMID:15223320; located in, IDA PMID:26833087
- KRET1 (Terminal uridylyltransferase 1): located in, IDA PMID:27744351; located in, IDA PMID:26833087; located in, EXP PMID:19465686
- trx (Thioredoxin domain-containing protein): located in, IDA
- MPSS2 (Mitochondrial 3' processome subunit 2): located in, IDA PMID:26833087

motile cilium (cellular component, GO:0031514)
- dnaaf11: located in, IDA PMID:15831481

nuclear envelope (cellular component, GO:0005635)
- TTA1: located in, IDA

nuclear lumen (cellular component, GO:0031981)
- Q26734: located in, IDA
- HGPRT: located in, IDA
- cypA: located in, IDA
- XPO1: located in, IDA
- P17959: located in, IDA

nuclear pore (cellular component, GO:0005643)
- XPO1: part of, IDA PMID:22366449

nucleolus (cellular component, GO:0005730)
- HEL64: located in, IDA
- NOG1 (Nucleolar GTP-binding protein 1): located in, IDA; located in, ISA
- RPL27A: located in, IDA
- RPA2 (DNA-directed RNA polymerase subunit beta): located in, IDA
- P17959: located in, IDA
- PSA4: located in, IDA

nucleoplasm (cellular component, GO:0005654)
- HSP83: located in, IDA
- PGAM: located in, IDA
- PSB3: located in, IDA
- P20030 (Heat shock cognate HSP70 protein): located in, IDA
- H2Bvar (Histone H2B): located in, IDA
- RPA2: located in, IDA
- PSA4: located in, IDA
- RNR1 (Ribonucleoside-diphosphate reductase large subunit): located in, IDA

nucleus (cellular component, GO:0005634)
- P23733: located in, TAS PMID:2169604
- HEL64: located in, IDA PMID:28727848
- tf2b (Transcription initiation factor IIB): located in, IDA PMID:16554554; located in, EXP PMID:16467470
- MCA4: located in, IDA PMID:12062425
- JBP1 (Thymine dioxygenase JBP1): located in, IDA PMID:17389644; located in, IDA PMID:15694344
- NOG1: located in, IDA PMID:28727848
- TOP2: located in, ISA
- Q9XZG5: located in, ISA
- MRE11 (Mre11 DNA-binding domain-containing protein): located in, IDA PMID:28727848; located in, TAS PMID:12467970
- P20030: located in, IDA PMID:28727848
- H2Bvar: located in, IDA PMID:28727848; located in, ISM
- RPA2: located in, IDA PMID:28727848; located in, ISM
- P08968 (DNA-directed RNA polymerase III subunit RPC1): located in, IDA PMID:28727848; located in, ISA
- PSA4: located in, ISA

paraflagellar rod (cellular component, GO:0097740)
- P69097: located in, IDA

plasma membrane (cellular component, GO:0005886)
- ESAG6: located in, EXP PMID:7957316
- P09194 (Variant-surface-glycoprotein phospholipase C): located in, IDA PMID:3745171
- ESAG7: located in, EXP PMID:7957316
- THT1E: located in, IDA PMID:30589893
- ESAG4 (Receptor-type adenylate cyclase ESAG 4): located in, ISS
- AQP3 (Aquaglyceroporin-3): located in, IDA PMID:21471730

proteasome core complex (cellular component, GO:0005839)
- PSA4: part of, ISM

proteasome core complex, alpha-subunit complex (cellular component, GO:0019773)
- Q9GU37 (Proteasome subunit alpha type-1): part of, ISS
- Q9XZG5: part of, ISS
- PSA4: part of, ISS
- Q9U793: part of, ISS

proteasome core complex, beta-subunit complex (cellular component, GO:0019774)
- Q9U794 (Proteasome subunit beta type-1): part of, ISS
- PSB4: part of, TAS PMID:7499235; part of, ISS
- PSB3: part of, TAS PMID:7499235; part of, ISS

protein-containing complex (cellular component, GO:0032991)
- MPSS3: part of, IDA PMID:26833087
- MPSS1: part of, IDA PMID:26833087
- DSS1: part of, IDA PMID:26833087
- KRET1: part of, IDA PMID:26833087; part of, IDA PMID:27744351
- MPSS2: part of, IDA PMID:26833087

recycling endosome (cellular component, GO:0055037)
- MCA5 (Metacaspase-5): located in, IDA PMID:16507595

ribonucleoside-diphosphate reductase complex (cellular component, GO:0005971)
- RNR1: part of, TAS PMID:9192674

ribosome (cellular component, GO:0005840)
- P69103: located in, IDA PMID:16469736
- RPL44 (Large ribosomal subunit protein eL42): located in, ISM
- RPL30: located in, ISM
- RPS12: located in, IDA PMID:8433721
- P17959: located in, ISM

D-arabinose catabolic process (biological process, GO:0019571)
- Q9GV41 (9,11-endoperoxide prostaglandin H2 reductase): acts upstream of or within, TAS PMID:17320480

DNA replication (biological process, GO:0006260)
- H2Bvar: acts upstream of or within, TAS PMID:10491117
- RNR1: acts upstream of or within, ISM

DNA topological change (biological process, GO:0006265)
- TOP2: acts upstream of or within, ISM

DNA-templated transcription (biological process, GO:0006351)
- RPA2: acts upstream of or within, ISM
- P08968: acts upstream of or within, ISA

GPI anchor biosynthetic process (biological process, GO:0006506)
- INO1 (Inositol-3-phosphate synthase): involved in, IMP PMID:16824097
- TbGAA1: acts upstream of or within, TAS PMID:12958211
- GPIdeAc: acts upstream of or within, TAS PMID:11532956

RNA 3'-end processing (biological process, GO:0031123)
- KRET2: involved in, IDA PMID:12820966; involved in, IDA PMID:16281058; involved in, IDA PMID:18191648
- KRET1: involved in, IDA PMID:18191648; involved in, IDA PMID:27744351; involved in, IDA PMID:26833087

RNA modification (biological process, GO:0009451)
- REL1: acts upstream of or within, IDA PMID:11134327

S-adenosylmethioninamine metabolic process (biological process, GO:0046499)
- P50244: involved in, IMP PMID:18949025

S-adenosylmethionine metabolic process (biological process, GO:0046500)
- A5HNV6: involved in, IDA PMID:17485680
- P50244: involved in, IDA PMID:17485680

UDP-N-acetylglucosamine biosynthetic process (biological process, GO:0006048)
- GNA1: involved in, IMP PMID:21531872

apoptotic process (biological process, GO:0006915)
- P69103: acts upstream of or within, TAS PMID:10200516

axonemal dynein complex assembly (biological process, GO:0070286)
- dnaaf11: involved in, ISS

base J metabolic process (biological process, GO:0070580)
- JBP1: involved in, IMP PMID:17389644; involved in, IMP PMID:19136460; involved in, IMP PMID:15694344

calcium ion transport (biological process, GO:0006816)
- Q26677: acts upstream of or within, TAS PMID:7818488
- FCABP: acts upstream of or within, TAS PMID:7818488

calcium-mediated signaling (biological process, GO:0019722)
- TEF1: acts upstream of or within, TAS PMID:8083206

cell redox homeostasis (biological process, GO:0045454)
- trx: acts upstream of or within, TAS PMID:10713060

centriole replication (biological process, GO:0007099)
- dnaaf11: involved in, IMP PMID:15831481

ciliary basal body organization (biological process, GO:0032053)
- KMP-11/1: acts upstream of or within, IMP PMID:18820079

cilium organization (biological process, GO:0044782)
- dnaaf11: involved in, IMP PMID:15831481

cytoskeleton organization (biological process, GO:0007010)
- KMP-11/1: involved in, ISS

deoxyribonucleotide biosynthetic process (biological process, GO:0009263)
- RNR1: involved in, ISS

double-strand break repair (biological process, GO:0006302)
- MRE11: acts upstream of or within, TAS PMID:12467970

epithelial cilium movement involved in determination of left/right asymmetry (biological process, GO:0060287)
- dnaaf11: acts upstream of or within, ISS

epithelial cilium movement involved in extracellular fluid movement (biological process, GO:0003351)
- dnaaf11: acts upstream of or within, ISS

ether lipid biosynthetic process (biological process, GO:0008611)
- O97157 (Alkyldihydroxyacetonephosphate synthase): involved in, ISS

flagellated sperm motility (biological process, GO:0030317)
- dnaaf11: acts upstream of or within, ISS

gluconeogenesis (biological process, GO:0006094)
- PGAM: acts upstream of or within, TAS PMID:10691985

glycerol transmembrane transport (biological process, GO:0015793)
- AQP2: involved in, IDA PMID:15294911
- AQP1: involved in, IDA PMID:15294911
- AQP3: involved in, IDA PMID:15294911

Organism: Trypanosoma brucei brucei
